microRNA set: HIST1H4C
Species: Homo sapiens
Database: miEAA, miRTarBase mature

microRNAs (19):
- hsa-miR-425-3p
- hsa-miR-1229-3p
- hsa-miR-129-5p
- hsa-miR-17-5p
- hsa-miR-34a-5p
- hsa-miR-4689
- hsa-miR-1224-5p
- hsa-miR-3150b-3p
- hsa-miR-874-3p
- hsa-miR-6858-5p
- hsa-miR-1226-3p
- hsa-miR-3915
- hsa-miR-92a-3p
- hsa-miR-4784
- hsa-miR-8055
- hsa-miR-4294
- hsa-miR-1304-5p
- hsa-miR-100-5p
- hsa-miR-6895-3p
